Organism: Homo sapiens
Source: miEAA, NPInter mature

microRNAs (6):
hsa-miR-1306-3p, hsa-miR-1909-3p, hsa-miR-2278, hsa-miR-3193, hsa-miR-588, hsa-miR-637

microRNA set: OPLAH
